GO Biological Process 2018
Organism: Drosophila melanogaster
Source: FlyEnrichr
Each entry lists genes annotated to a Gene Ontology biological process.

regulation of eclosion (GO:0007563): Chi, Eh, Usp2, Zyx, lark
positive regulation of hh target transcription factor activity (GO:0007228): Pka-C1, cos, CkIIalpha, fu, hh
female meiosis I (GO:0007144): cort, Klp10A, nod, Grip71, fzy, Cks30A, gammaTub37C, gwl
spindle assembly involved in female meiosis I (GO:0007057): Klp10A, nod, Grip71, Cks30A, gammaTub37C
positive regulation of transcription of Notch receptor target (GO:0007221): Taf1, CoRest, Taf6, Taf5, Taf9, Taf2
positive regulation of methylation-dependent chromatin silencing (GO:0090309): Su(var)3-3, egg, wde, CoRest, Su(var)205, piwi, Panx
synaptic target attraction (GO:0016200): NetB, Con, Sema2b, Ten-m, Fas3, Ten-a
mRNA 3'-end processing by stem-loop binding and cleavage (GO:0006398): Lsm10, Lsm11, Slbp, FLASH, Fip1, Cpsf100, Sym, Cpsf73
pre-mRNA cleavage required for polyadenylation (GO:0098789): CstF64, Fip1, Clp, Cpsf160, Cpsf73
basement membrane constituent secretion (GO:0061864): Rab10, Rab8, Ehbp1, Crag, strat
positive regulation of heart contraction (GO:0045823): CCAP, fh, Proc, Jra, Crz, vri, Sox102F
copper ion transport (GO:0006825): dve, Mvl, Ctr1C, Ctr1A, Ctr1B, Psn, Cox17, Atox1
oocyte development (GO:0048599): Mos, Rab11, Sec5, Cul3, del, Rok, pAbp, gcl
neuron fate specification (GO:0048665): ey, dac, mid, CycE, Ppt1, exex
positive regulation of protein kinase B signaling (GO:0051897): rictor, mTor, CycG, Pi3K92E, Pdk1, Lst8, Sin1
circadian sleep/wake cycle (GO:0042745): Pdf, ITP, DAT, Pdfr, per
regulation of presynaptic cytosolic calcium ion concentration (GO:0099509): fwe, Dop1R2, Dop1R1, DAT, Cbp53E
regulation of cytoplasmic mRNA processing body assembly (GO:0010603): DCP1, stau, Atx2, pcm, PAN3, DCP2
deadenylation-dependent decapping of nuclear-transcribed mRNA (GO:0000290): DCP1, Patr-1, LSm1, Dcps, PAN3, DCP2
positive regulation of translational initiation (GO:0045948): Polr2G, MCTS1, Tcs3, Polr2D, DENR, bol
translesion synthesis (GO:0019985): PCNA, PolI, Rev1, PCNA2, PolZ1, PolH, PolE2
mitochondrial DNA replication (GO:0006264): PolG2, mtDNA-helicase, Dref, PolG1, mtSSB
sevenless signaling pathway (GO:0045500): Dab, dos, Sos, csw, rl, Ras85D, drk
morphogenesis of larval imaginal disc epithelium (GO:0016335): l(2)gl, Dad, scrib, dlg1, hh
regulation of retinal cell programmed cell death (GO:0046668): hid, Dark, Dronc, morgue, Mer, Cyt-c-d, Drice
protein heterooligomerization (GO:0051291): Or43a, Dark, Dronc, Orco, InR, pyx
S-adenosylmethionine cycle (GO:0033353): AhcyL2, AhcyL1, Ahcy, Dark, Sardh, Gnmt
negative regulation of humoral immune response (GO:0002921): Stat92E, Dark, p38a, Jra, Pli, Dsp1
pre-miRNA processing (GO:0031054): drosha, loqs, mRpL44, Dcr-1, Dcr-2, Tailor
small RNA loading onto RISC (GO:0070922): AGO2, HPS4, r2d2, Dcr-1, Dcr-2, FBXO11
regulation of cysteine-type endopeptidase activity involved in apoptotic process (GO:0043281): viaf, IKKepsilon, Coa8, Diap2, Cyt-c-p, hid, Diap1, Cyt-c-d
protein K63-linked ubiquitination (GO:0070534): Diap2, CG3473, Ufd4, Uev1A, ben
malate transmembrane transport (GO:0071423): Dic1, Dic2, Dic3, CG16736, Dic4, Bmcp
oxaloacetate transport (GO:0015729): Dic1, Dic2, Dic3, CG16736, Dic4, Bmcp
thiosulfate transport (GO:0015709): Dic1, Dic2, Dic3, CG16736, Dic4, Bmcp
succinate transmembrane transport (GO:0071422): Dic1, Dic2, Dic3, CG16736, Dic4, Bmcp
positive regulation of antifungal peptide biosynthetic process (GO:0006967): cact, Dif, psh, Tl, Rel, Tehao, spz
lamellocyte differentiation (GO:0035171): Dif, Stat92E, Raf, hop, N
nuclear RNA surveillance (GO:0071027): Rrp6, su(sable), Ski6, Mtr3, Dis3, Rrp42, Rrp46, Rrp45
tRNA catabolic process (GO:0016078): Rrp40, Trf4-1, Rrp4, Rrp42, Rrp45, Trf4-2, Dis3l2
